GPRC5B (Homo sapiens): relations recorded in MSigDB transcription factor motif sets

GPRC5B has its expression controlled by E2F1; E2F4; GTF3A; HNF4A; LEF1; POU2F1; RB1; TCF3; TEF; TFDP1; TFDP2.